Transcription factor: HNF4G (hepatocyte nuclear factor 4 gamma)
Species: Homo sapiens
Database: ChEA3 tissue library, skin
Content: genes co-expressed with the factor in samples of this tissue

Co-expressed genes (300):
AC005176.2 CHGB CTRC DIRAS2 RP11-347J14.4 TMEM145 CLEC3A UBE3D ABHD1 OR51E2 IZUMO2 ZNF619 IAPP TTC16 AGXT ZNF674 RP1-217P22.2 LRRC37A5P MILR1 SLC25A21 RP11-347C12.3 RP11-624J6.2 TLCD3B TRIM73 PABIR3
AP006285.1 AP006285.2 MRPS17P1 SNX22 RP11-346I3.2 RASL10B SLC26A8 IYD HSCB AC004824.1 AC004824.2 SLIRP-OT1 ADAM29 AC111200.2 AC009967.3 RP11-111M22.2 SEMA6B FTLP6 FRMPD3 MTUS2 TMPRSS2 HAMP NLRP12 IGHVII-30-43 YWHAQP5
RPL29P25 RP5-1198O20.5 ARL11 TMPRSS11BNL GEMIN6 RP11-1348G14.1 TBC1D30 SULT2A1 CEACAM22P FAM9C NECTIN4-AS1 ST18 CD22 IGHVII-20-3 ZNF396 FRRS1L ABCC6 SLC15A2 CDC20B HSPE1P10 CDH17 PRR19 FFAR4 PNLIPP1 ATP5MGL
RBM22P2 RP11-1016B18.1 CTB-167G5.6 SV2C SCIMP RP13-130D24.1 MOBP IL12RB1 RP11-617J18.1 LGALS4 TERB1 LRRD1 ADGRD2 KCTD19 VENTXP4 AC016712.1 RP11-270M14.1 LGSN TPTE2P2 MISO1 PNLIPRP1 AL645728.1 WFDC8 PLA2G2C WDR17
POLN TBC1D27P NPFFR1 FLJ42102 SEC14L4 GFI1B SMIM31 DFFB TBXA2R RP11-339B9.1 AC110926.4 AL365202.1 TCF23 ATP6V0D2 SLC28A2 MAP4K1 SPATS2 GNG5P3 KCNG4 C8orf34 APOF SCTR UBE2L5 RP11-124D2.7 ZNF169
ZNF157 SVOP MSH5 UGT2B4 WDR93 CLNK LPAL2 CCDC62 RP11-2I17.1 RASGRP3 PTCHD1 PDZD7 KRTAP9-6 CTC-281F24.3 RPLP0P2 C1orf167 SEPTIN14 CTD-2521M24.4 CHRNA5 PLAAT3 BCL2L15 RP11-551L14.4 ZNF829 ATP1A4 ESF1
MTCO1P25 NMNAT1 ELOCP33 TMEM266 F2RL3 STMND1 TMEM213 BEND2 FLVCR1 AC008759.1 TSLIG3C ZNF554 TMEM150B DNAJB13 UNGP1 NYAP2 SYNE4 BNIP3P28 FCAR PDCD6IPP2 SLC19A4P UGT2B15 AC019109.1 CPLX4 AP1S3
ZNF567 CREG2 HAP1 CYP1A2 FUT6 RP11-231P20.2 NMUR1 AC131263.1 NCMAP ZNF556 OLA1P2 CTB-134H23.3 OR4G2P CTC-539A10.7 PRLHR TMC1 CTC-360J11.7 RP11-586D19.1 MINAR2 CFAP74 CHAF1B C5AR1 CDH18 VSIG1 ASB18
TMC7 AL353898.1 MKRN9P TMEM105 ZNF321P AC063976.7 TSEN2 PLEKHD1 RP11-44F14.1 IZUMO1 LINC00674 SIM2 RIMKLA DACT3 PBOV1 FGD5P1 RP11-809N15.3 COLEC11 NGDN DAND5 AGBL4 CRIPTO3 OR13I1P LY9 ABHD10
SIDT1 LILRA6 WDR97 AC090154.1 RP11-428G5.7 HSPB9 CTB-159G17.3 RP11-169L17.3 SLC30A2 OPRM1 SLC36A2 PDZK1P1 AC074019.2 FBXW12 RP11-44D5.1 RP11-15G8.1 C6orf163 FUT2BP LPO LRRC74BNL ZNF713 ACOXL PSPN HRH4 TPT1P10
ZNF716 SLAMF6 CATSPERG SLC13A5 C5AR2 CICP12 KCNK3 RP1L1 HMGB1P39 BIVM KIF6 TMEM156 CFHR1 OR10V3P RTBDN CIBAR1P2 CPAMD8 CHST6 FBXW10 SPIB HMGB1P8 RP11-430H12.2 USHBP1 NDUFAB1P1 HSD11B1L
ZIK1P1 ZNF382 EXD1 AC007347.1 CCDC198 AKR1D1 KCNJ5 MTND4P30 MEFV NTN5 AARD GRM6 CDH7 MYT1L RP11-480I12.9 PDE4C AC069213.4 EBLN2 SPATA2P1 CRTAM AKR7L GNG4 RP11-597G23.1 AL354828.2 UTS2
